Organism: Rattus norvegicus
Source: Gene Ontology annotations
Aspect: cellular component
Evidence codes: EXP inferred from experiment; IBA biological aspect of ancestor; IDA direct assay; IEA electronic annotation; IEP expression pattern; IMP mutant phenotype; ISO sequence orthology; ISS sequence or structural similarity; TAS traceable author statement

Genes annotated directly (188):
- Disc1: is active in, IBA; IEA; ISO | located in, ISS; IEA; ISO
- Dmd: located in, IDA PMID:10545507
- Ntrk2: is active in, IBA | located in, ISS; IEA; ISO
- Homer2: is active in, IBA; ISO | located in, IEA
- Cyld: is active in, IDA (part of glutamatergic synapse; part of hippocampal formation) PMID:24614225
- Rpl5: is active in, EXP (part of forebrain) PMID:15020595; IDA (part of forebrain) PMID:15020595
- Erbb4: located in, IDA PMID:17521571
- Nck2: located in, IDA PMID:17310244
- Dgki: located in, IDA PMID:21119615; IEA
- Pdlim5: located in, IDA PMID:19900557; IEA
- Dlg2: is active in, ISO | located in, EXP PMID:11095503; TAS PMID:1127911; IEA; ISO
- Pdlim4: is active in, IDA (part of glutamatergic synapse; part of hippocampal formation) PMID:15456832; IEP (part of glutamatergic synapse; part of hippocampal formation) PMID:15456832
- Ptk2b (protein tyrosine kinase 2 beta): located in, IDA PMID:11239437
- Mink1: located in, EXP PMID:21048137; IEA
- Dlg4: is active in, ISO | located in, EXP PMID:10629226; EXP PMID:11483650; IDA PMID:11502259; IDA PMID:1419001; 11 more
- Vamp2: is active in, IDA (part of hippocampal formation) PMID:26488171
- Hnrnpa2b1: is active in, EXP (part of glutamatergic synapse; part of hippocampal formation) PMID:22238095; IDA (part of glutamatergic synapse; part of hippocampal formation) PMID:22238095; IEP (part of glutamatergic synapse; part of hippocampal formation) PMID:22238095
- Nsf: located in, TAS PMID:9697854; IDA PMID:9697855
- Picalm: located in, IDA PMID:17640037
- Usp8: is active in, IDA (part of glutamatergic synapse; part of hippocampal formation) PMID:25505317; IEP (part of glutamatergic synapse; part of hippocampal formation) PMID:25505317; IBA
- Sh3kbp1 (SH3 domain-containing kinase-binding protein 1): is active in, IDA (part of glutamatergic synapse; part of striatum) PMID:20551902; IDA (part of GABA-ergic synapse; part of hippocampal formation) PMID:20551902
- Cacng5: located in, IDA PMID:18817736; IEA
- Negr1: is active in, IDA PMID:12617969; IDA (part of hippocampal formation) PMID:12617969; IBA | located in, IDA PMID:12617969
- Dynll2: is active in, IDA (part of glutamatergic synapse; part of cerebral cortex) PMID:10844022; IDA (part of glutamatergic synapse; part of hippocampal formation) PMID:10844022; IEP (part of glutamatergic synapse; part of cerebral cortex) PMID:10844022; IEP (part of glutamatergic synapse; part of hippocampal formation) PMID:10844022
- Ctnnd2: is active in, IDA (part of brain) PMID:12453475; IEP (part of brain) PMID:12453475; IDA (part of glutamatergic synapse; part of hippocampal formation) PMID:17687028; IEP (part of glutamatergic synapse; part of hippocampal formation) PMID:17687028 | located in, ISO
- Exoc4: located in, IDA PMID:12738960
- Sos1: is active in, IDA (part of glutamatergic synapse; part of forebrain) PMID:10517950; IDA (part of glutamatergic synapse; part of hippocampal formation) PMID:10517950; IEP (part of glutamatergic synapse; part of forebrain) PMID:10517950; IEP (part of glutamatergic synapse; part of hippocampal formation) PMID:10517950
- Syncrip: is active in, IDA (part of glutamatergic synapse; part of hippocampal formation) PMID:20131911
- Dnajb1 (DnaJ heat shock protein family (Hsp40) member B1): is active in, IDA PMID:9878698; IDA (part of forebrain) PMID:9878698; IDA (part of cerebellum) PMID:9878698; IEP PMID:9878698; 2 more
- Arpc5: is active in, IDA (part of glutamatergic synapse; part of hippocampal formation) PMID:25293574; IMP (part of glutamatergic synapse; part of hippocampal formation) PMID:25293574
- Hnrnph2: is active in, EXP (part of forebrain) PMID:14532281; IDA (part of forebrain) PMID:14532281
- Anks1b: is active in, IDA (part of glutamatergic synapse; part of hippocampal formation) PMID:20575057; IEP (part of glutamatergic synapse; part of hippocampal formation) PMID:20575057 | located in, IEA
- Rpl10a: is active in, EXP (part of forebrain) PMID:16507876; EXP (part of cerebellum) PMID:16507876; IDA (part of forebrain) PMID:16507876; IDA (part of cerebellum) PMID:16507876
- Apbb1: is active in, IDA (part of Schaffer collateral - CA1 synapse) PMID:16330549
- Gria1: located in, IDA PMID:19077125; IDA PMID:21425350; IDA PMID:32948689; ISO
- Hnrnpa3: is active in, EXP (part of brain) PMID:15169875; IDA (part of brain) PMID:15169875; IMP (part of brain) PMID:15169875
- Camk1: is active in, IDA (part of glutamatergic synapse; part of hippocampal formation) PMID:18184567; IEP (part of glutamatergic synapse; part of hippocampal formation) PMID:18184567; IBA
- Shank3: is active in, IDA (part of glutamatergic synapse; part of hippocampal formation) PMID:23719161; IMP (part of glutamatergic synapse; part of hippocampal formation) PMID:23719161; IBA | located in, IDA PMID:10433269; IDA PMID:16522626; IEA
- Flrt3: located in, EXP PMID:22405201; IEA
- Hnrnpd: is active in, EXP (part of glutamatergic synapse; part of hippocampal formation) PMID:22238095; IDA (part of glutamatergic synapse; part of hippocampal formation) PMID:22238095; IEP (part of glutamatergic synapse; part of hippocampal formation) PMID:22238095
- Pgrmc1: located in, TAS (part of brain) PMID:25390692
- Mpp2: located in, IDA PMID:27756895; IEA; ISO
- Pten: located in, EXP PMID:20628354; IEA
- Cdk5r1: located in, IDA PMID:17143272
- Erc1: located in, IDA PMID:27626661
- Dtnbp1: is active in, ISO | located in, ISS; IEA; ISO
- Nptn: located in, EXP PMID:10759566; IEA
- Homer3: is active in, IBA; ISO | located in, IEA; ISO
- Slc6a9: is active in, IDA (part of hippocampal mossy fiber to CA3 synapse) PMID:15749988; IDA (part of parallel fiber to Purkinje cell synapse) PMID:15749988; IDA (part of neocortex) PMID:15749988
- Arrb1: is active in, IDA (part of glutamatergic synapse; part of cerebral cortex) PMID:1517224
- Dnm3 (dynamin 3): located in, IDA PMID:12646135; IDA PMID:17880892
- Rapgef4: is active in, IDA (part of glutamatergic synapse; part of cerebral cortex) PMID:19734897
- Pcbp2: is active in, EXP (part of forebrain) PMID:16507876; EXP (part of cerebellum) PMID:16507876; IDA (part of forebrain) PMID:16507876; IDA (part of cerebellum) PMID:16507876
- Sipa1l1: located in, IDA PMID:11502259; IDA PMID:16522626; IEA
- Zdhhc2: is active in, EXP (part of glutamatergic synapse; part of hippocampal formation) PMID:19596852; IDA (part of glutamatergic synapse; part of hippocampal formation) PMID:19596852; IEP (part of glutamatergic synapse; part of hippocampal formation) PMID:19596852 | located in, IDA PMID:19596852; IEA
- Napb: located in, IDA PMID:11718992
- Fyn: located in, IDA PMID:22820466; IEA; ISO
- Pcdh7: is active in, IDA (part of hippocampal formation) PMID:32616769; IEP (part of hippocampal formation) PMID:32616769; IMP (part of hippocampal formation) PMID:32616769
- Kalrn: is active in, IDA (part of glutamatergic synapse; part of cerebral cortex) PMID:18031682; IMP (part of glutamatergic synapse; part of cerebral cortex) PMID:18031682; IBA
- Drp2: is active in, IDA (part of glutamatergic synapse; part of brain) PMID:11083927; IEP (part of glutamatergic synapse; part of brain) PMID:11083927 | located in, IEA
- Chmp2b: is active in, EXP (part of hippocampal formation) PMID:25698751; IDA (part of hippocampal formation) PMID:25698751; IEP (part of hippocampal formation) PMID:25698751; IMP (part of hippocampal formation) PMID:25698751
- Ube2v1l1: is active in, IDA (part of glutamatergic synapse; part of hippocampal formation) PMID:28973854; IEP (part of glutamatergic synapse; part of hippocampal formation) PMID:28973854
- Inpp4a: is active in, IBA; ISO | located in, ISS; IEA; ISO
- Ddx3x: is active in, IDA (part of glutamatergic synapse; part of hippocampal formation) PMID:20131911
- Arrb2: is active in, IDA (part of glutamatergic synapse; part of cerebral cortex) PMID:1517224
- Fmr1: located in, IDA PMID:9144248; IEA
- Phb2: is active in, EXP (part of glutamatergic synapse; part of brain) PMID:17623647; IDA (part of glutamatergic synapse; part of brain) PMID:17623647
- Neurl1: is active in, IBA; ISO | located in, IEA; ISO
- Brsk1: is active in, IDA PMID:16630837; IEP PMID:16630837
- Dlg1: located in, TAS PMID:1127911; EXP PMID:15044483; IDA (part of hippocampal neuron; part of dendrite) PMID:17301176; IEA; 1 more
- Sema4f: located in, EXP PMID:11483650; IEA
- Srgap2: is active in, ISO | located in, ISS; IEA; ISO
- Cdk5: located in, IDA PMID:17143272; EXP PMID:23699505; IEA
- Bcr: is active in, IBA | located in, ISS; IEA; ISO
- Nckap1: is active in, IDA (part of glutamatergic synapse; part of hippocampal formation) PMID:25293574; IMP (part of glutamatergic synapse; part of hippocampal formation) PMID:25293574
- Ube2v1: is active in, IDA (part of glutamatergic synapse; part of hippocampal formation) PMID:28973854; IEP (part of glutamatergic synapse; part of hippocampal formation) PMID:28973854
- Phb1: is active in, EXP (part of glutamatergic synapse; part of brain) PMID:17623647; IDA (part of glutamatergic synapse; part of brain) PMID:17623647
- Map1a: is active in, IDA (part of glutamatergic synapse; part of cerebral cortex) PMID:18971475; IDA (part of hippocampal formation) PMID:18971475; IEP (part of glutamatergic synapse; part of cerebral cortex) PMID:18971475; IEP (part of hippocampal formation) PMID:18971475 | located in, ISO
- Arhgap32 (Rho GTPase activating protein 32): is active in, IDA (part of glutamatergic synapse; part of hippocampal formation) PMID:12531901; IEP (part of glutamatergic synapse; part of hippocampal formation) PMID:12531901 | located in, ISO
- Cadm1: located in, IDA PMID:27756895
- Prickle2: is active in, ISO | located in, IDA PMID:36083912; IEA
- Syp: located in, IDA PMID:26595655
- Gper1: located in, IDA PMID:22919059; EXP PMID:23300088; IDA PMID:23822769; IEA
- Ptprs: located in, EXP PMID:22519304; IEA
- Capn1: is active in, IDA PMID:2843999
- Prr7: located in, IDA (part of hippocampal neuron) PMID:27458189
- Agap3: is active in, IDA (part of glutamatergic synapse; part of cerebral cortex) PMID:23904596; IEP (part of glutamatergic synapse; part of cerebral cortex) PMID:23904596
- Snap91: located in, IDA PMID:17640037
- Hnrnph1: is active in, EXP (part of forebrain) PMID:14532281; IDA (part of forebrain) PMID:14532281
- Magi2: is active in, IDA (part of glutamatergic synapse; part of hippocampal formation) PMID:9694864 | located in, IDA (part of Purkinje cell) PMID:12589829
- Arf1: is active in, IDA (part of hippocampal formation) PMID:23889934; IEP (part of hippocampal formation) PMID:23889934; IMP (part of hippocampal formation) PMID:23889934 | located in, IEA
- Baiap2 (BAR/IMD domain containing adaptor protein 2): is active in, IDA (part of glutamatergic synapse; part of hippocampal formation) PMID:25293574; IMP (part of glutamatergic synapse; part of hippocampal formation) PMID:25293574
- Arhgap33: is active in, IDA (part of glutamatergic synapse; part of hippocampal formation) PMID:24003235; IMP (part of glutamatergic synapse; part of hippocampal formation) PMID:24003235
- Arc: located in, EXP PMID:17088211; IEA
- Fam81a: located in, EXP PMID:30735723; IDA PMID:38452102; IEA; ISO
- Ppfia2: is active in, IDA (part of glutamatergic synapse; part of hippocampal formation) PMID:30021165; IMP (part of glutamatergic synapse; part of hippocampal formation) PMID:30021165
- Dvl1 (dishevelled segment polarity protein 1): is active in, IEA; ISO | located in, IDA (part of hippocampal neuron) PMID:21670302
- Grin2b: is active in, ISO | located in, IDA PMID:9509416; ISO
- Syt11: located in, IDA (part of hippocampal neuron; part of CA1 field of hippocampus; part of dendritic spine) PMID:22960622; ISS; IEA; ISO
- Cacna1c: located in, IDA PMID:15140941; IEA; ISO
- Grin3a: located in, EXP PMID:11588171; IDA PMID:34413203; IEA
- Camk2a: is active in, IDA (part of forebrain) PMID:20878786; IBA | located in, EXP PMID:15659234; IEA; ISO
- Atp7a: located in, EXP PMID:15634787; IEA
- Adgra1: is active in, IBA; ISO
- Epha4: located in, IDA PMID:17143272
- Frmpd4: is active in, IDA (part of glutamatergic synapse; part of hippocampal formation) PMID:19118189; IMP (part of glutamatergic synapse; part of hippocampal formation) PMID:19118189; ISO
- Shank2: is active in, IDA (part of hippocampal mossy fiber to CA3 synapse) PMID:10414979; IDA (part of glutamatergic synapse; part of hippocampal formation) PMID:10414979 | located in, IEA
- Synpo: located in, EXP PMID:9314539; IEA; ISO
- Grin2a: is active in, ISO | located in, IDA PMID:9509416; ISO
- Gria4: located in, IDA PMID:11036266
- Cpeb1: is active in, IDA (part of glutamatergic synapse; part of hippocampal formation) PMID:9856468; IEP (part of glutamatergic synapse; part of hippocampal formation) PMID:9856468 | located in, IEA
- Prickle1: is active in, IBA; ISO
- Amot: is active in, IDA (part of glutamatergic synapse; part of hippocampal formation) PMID:29317530; IEP (part of glutamatergic synapse; part of hippocampal formation) PMID:29317530; IMP (part of glutamatergic synapse; part of hippocampal formation) PMID:29317530
- Rbmx: is active in, EXP (part of glutamatergic synapse; part of hippocampal formation) PMID:22238095; IDA (part of glutamatergic synapse; part of hippocampal formation) PMID:22238095; IEP (part of glutamatergic synapse; part of hippocampal formation) PMID:22238095
- Mpdz (multiple PDZ domain crumbs cell polarity complex component): is active in, IDA (part of glutamatergic synapse; part of hippocampal formation) PMID:15312654; IEP (part of glutamatergic synapse; part of hippocampal formation) PMID:15312654 | located in, IEA
- Hspa8: is active in, IDA (part of glutamatergic synapse; part of hippocampal formation) PMID:11230095; IEP (part of glutamatergic synapse; part of hippocampal formation) PMID:11230095; IDA (part of glutamatergic synapse; part of neocortex) PMID:9878698; IDA (part of glutamatergic synapse; part of cerebellum) PMID:9878698 | located in, IDA (part of cerebral cortex neuron; part of neuron spine; part of cerebellar neuron; part of neuron spine) PMID:9878698
- Rps3l1: is active in, IEA
- Pura: is active in, EXP (part of forebrain) PMID:14532281; IDA (part of forebrain) PMID:14532281
- Grip2: is active in, IDA (part of brain) PMID:10436050; IEP (part of brain) PMID:10436050 | located in, IEA
- Strn: is active in, IDA (part of glutamatergic synapse; part of striatum) PMID:9607707
- P2ry1: located in, IDA (part of cerebral cortex) PMID:20847060
- Baalc: located in, EXP PMID:15659234; IEA
- Pja2: is active in, IDA (part of glutamatergic synapse; part of cerebral cortex) PMID:7623148 | located in, IEA
- Rpl23: is active in, EXP (part of forebrain) PMID:16507876; EXP (part of cerebellum) PMID:16507876; IDA (part of forebrain) PMID:16507876; IDA (part of cerebellum) PMID:16507876
- Cabp1: is active in, IBA | located in, IDA PMID:15140941; ISO
- Dnm2: located in, IDA PMID:11583995; IEA
- Rpl4: is active in, EXP (part of forebrain) PMID:16507876; EXP (part of cerebellum) PMID:16507876; IDA (part of forebrain) PMID:16507876; IDA (part of cerebellum) PMID:16507876
- Opcml: is active in, IDA PMID:12617969; IDA (part of hippocampal formation) PMID:12617969; IBA | located in, IDA PMID:12617969
- Igsf9b: located in, EXP PMID:23751499; IEA
- Gria3: located in, IDA PMID:10027300; IDA PMID:32948689
- Ppp1r9b: is active in, IDA (part of glutamatergic synapse; part of hypothalamus) PMID:9275233; IDA (part of glutamatergic synapse; part of hippocampal formation) PMID:9275233; IBA | located in, EXP PMID:15514983; IEA
- Tanc2: is active in, IDA (part of glutamatergic synapse; part of hippocampal formation) PMID:30021165; IMP (part of glutamatergic synapse; part of hippocampal formation) PMID:30021165
- Grip1 (glutamate receptor interacting protein 1): is active in, IDA (part of glutamatergic synapse; part of neocortex) PMID:10436050; IDA (part of glutamatergic synapse; part of hippocampal formation) PMID:10436050; IEP (part of glutamatergic synapse; part of neocortex) PMID:10436050; IEP (part of glutamatergic synapse; part of hippocampal formation) PMID:10436050 | located in, EXP PMID:15226318; IDA PMID:32948689; IEA
- Crtc1: is active in, IDA (part of glutamatergic synapse; part of hippocampal formation) PMID:22770221; IEP (part of glutamatergic synapse; part of hippocampal formation) PMID:22770221
- Dlg5: is active in, ISO | located in, IEA; ISO
- Rpl18a: is active in, EXP (part of forebrain) PMID:16507876; EXP (part of cerebellum) PMID:16507876; IDA (part of forebrain) PMID:16507876; IDA (part of cerebellum) PMID:16507876; 1 more
- Prkcz: is active in, IDA (part of hippocampal formation) PMID:24298142
- Dlgap3: located in, IDA PMID:10433269; IEA
- LOC100911361: is active in, EXP (part of brain) PMID:15169875; IDA (part of brain) PMID:15169875; IMP (part of brain) PMID:15169875
- Rps6ka1: is active in, IDA (part of glutamatergic synapse; part of forebrain) PMID:10517950; IDA (part of glutamatergic synapse; part of hippocampal formation) PMID:10517950; IEP (part of glutamatergic synapse; part of forebrain) PMID:10517950; IEP (part of glutamatergic synapse; part of hippocampal formation) PMID:10517950
- Grk3: is active in, IDA (part of glutamatergic synapse; part of neocortex) PMID:1403099; IDA (part of glutamatergic synapse; part of striatum) PMID:1403099 | located in, IDA PMID:1403099
- Map2k1: is active in, IDA (part of neocortex) PMID:7478291; IDA (part of cerebellum) PMID:7478291; IDA (part of hippocampal formation) PMID:7478291; IEP (part of neocortex) PMID:7478291; 2 more
- Pcbp1: is active in, EXP (part of forebrain) PMID:14532281; IDA (part of forebrain) PMID:14532281
- Srcin1: is active in, IBA | located in, IDA PMID:19146815; IEA; ISO
- Arhgap44: is active in, IDA (part of glutamatergic synapse; part of hippocampal formation) PMID:23739967; IBA
- Lzts3: is active in, IDA (part of glutamatergic synapse; part of hippocampal formation) PMID:16522626; IEP (part of glutamatergic synapse; part of hippocampal formation) PMID:16522626 | located in, IDA PMID:16522626; IDA PMID:27252646; IEA
- Dlg3: located in, TAS PMID:1127911; IDA PMID:12738960; IDA PMID:21509195; TAS PMID:8702950; 1 more
- Eef2k: is active in, IDA (part of glutamatergic synapse; part of forebrain) PMID:12711090; IEP (part of glutamatergic synapse; part of forebrain) PMID:12711090; IBA
- Adgrb1: is active in, IBA | located in, EXP PMID:23595754; IEA; ISO
- Homer1: is active in, IDA (part of glutamatergic synapse; part of hippocampal formation) PMID:10433269; IBA; ISO | located in, IDA PMID:10433269; IEA; ISO
- Sharpin: is active in, IDA (part of glutamatergic synapse; part of cerebellum) PMID:11178875; IDA (part of glutamatergic synapse; part of hippocampal formation) PMID:11178875; IEP (part of glutamatergic synapse; part of cerebellum) PMID:11178875; IEP (part of glutamatergic synapse; part of hippocampal formation) PMID:11178875
- Abhd17a: located in, IDA PMID:27307232
- Grk2: is active in, IDA (part of glutamatergic synapse; part of neocortex) PMID:1403099; IDA (part of glutamatergic synapse; part of striatum) PMID:1403099 | located in, IDA PMID:1403099
- Mtmr2 (myotubularin related protein 2): located in, IDA PMID:20410104
- Pick1: is active in, IBA | located in, IDA PMID:10027300; IDA PMID:28057533; IEA; ISO
- Drosha (drosha ribonuclease III): is active in, ISO | located in, IEA; ISO
- Chmp4bl1: is active in, IDA (part of brain) PMID:25698751; IEP (part of brain) PMID:25698751
- Camk2b (calcium/calmodulin-dependent protein kinase II beta): is active in, IDA (part of forebrain) PMID:20878786; IBA | located in, ISO
- Hnrnpm: is active in, EXP (part of glutamatergic synapse; part of hippocampal formation) PMID:22238095; IDA (part of glutamatergic synapse; part of hippocampal formation) PMID:22238095; IEP (part of glutamatergic synapse; part of hippocampal formation) PMID:22238095
- LOC120096281: is active in, EXP (part of brain) PMID:15169875; IDA (part of brain) PMID:15169875; IMP (part of brain) PMID:15169875
- Abl1: is active in, EXP (part of glutamatergic synapse; part of hippocampal formation) PMID:20220006; IDA (part of glutamatergic synapse; part of hippocampal formation) PMID:20220006; IMP (part of glutamatergic synapse; part of hippocampal formation) PMID:20220006
- Snap47: is active in, IDA (part of hippocampal mossy fiber to CA3 synapse) PMID:28751858
- Gria2: located in, IDA (part of CA1 field of hippocampus) PMID:10701825; IDA PMID:28057533; IDA PMID:32948689; ISO
- Nsmf (NMDA receptor synaptonuclear signaling and neuronal migration factor): located in, IDA PMID:18303947; IEA
- Git1: located in, IDA PMID:12629171; IEA
- Gpsm2: is active in, IDA PMID:16299499
- Dbnl: located in, EXP PMID:15014124; IEA
- Mapk1: is active in, IDA (part of neocortex) PMID:7478291; IDA (part of cerebellum) PMID:7478291; IDA (part of hippocampal formation) PMID:7478291; IEP (part of neocortex) PMID:7478291; 2 more
- Dgkz: is active in, IDA (part of glutamatergic synapse; part of hippocampal formation) PMID:19229292; IEP (part of glutamatergic synapse; part of hippocampal formation) PMID:19229292
- Syt1: is active in, IDA (part of hippocampal formation) PMID:28686803
- Cast: located in, IDA PMID:27626661
- Mdm2: is active in, EXP PMID:21849563; IDA PMID:21849563
- Insyn1: is active in, IBA | located in, ISS; IEA; ISO
- Nlgn1: located in, EXP PMID:18434543; EXP PMID:19914352; EXP PMID:9927700; IEA
- Numb: is active in, IDA (part of glutamatergic synapse; part of hippocampal formation) PMID:16394100; IMP (part of glutamatergic synapse; part of hippocampal formation) PMID:16394100
- Samd4a: is active in, IDA (part of glutamatergic synapse; part of hippocampal formation) PMID:22201125; IEP (part of glutamatergic synapse; part of hippocampal formation) PMID:22201125
- Rgs14: is active in, ISO | located in, ISS; IEA; ISO
- Lrp4: located in, IDA (part of forebrain) PMID:16819975
- Tamalin: is active in, IDA (part of glutamatergic synapse; part of brain) PMID:11850456; IEP (part of glutamatergic synapse; part of brain) PMID:11850456; IMP (part of glutamatergic synapse; part of brain) PMID:11850456
- Stat3 (signal transducer and activator of transcription 3): is active in, IDA PMID:10891587; IEP PMID:10891587
- Eps8: is active in, IDA (part of glutamatergic synapse; part of cerebellum) PMID:17223277 | located in, IEA; ISO
- Prnp: located in, IDA PMID:22820466
- Shank1: is active in, IBA; ISO | located in, IDA PMID:10433269; ISS; IEA; ISO
- Abi1: is active in, IDA (part of glutamatergic synapse; part of brain) PMID:17304222; IDA (part of glutamatergic synapse; part of hippocampal formation) PMID:17304222; IEP (part of glutamatergic synapse; part of brain) PMID:17304222; IEP (part of glutamatergic synapse; part of hippocampal formation) PMID:17304222; 2 more | located in, EXP PMID:10995551; IEA
- Igsf11: located in, IDA PMID:26595655
- Dtnb: located in, IDA PMID:10545507; IEA
- Zdhhc15: located in, EXP PMID:31189538; IEA
- Dgcr8: is active in, ISO | located in, IEA; ISO

Genes annotated directly: is active in, ISO (43):
- Ank3 (ankyrin 3)
- Aurka (aurora kinase A)
- Capzb (capping actin protein of muscle Z-line subunit beta)
- Cd200 (Cd200 molecule)
- Comt (catechol-O-methyltransferase)
- Crtac1 (cartilage acidic protein 1)
- Dapk1 (death associated protein kinase 1)
- Dbn1 (drebrin 1)
- Dpysl2 (dihydropyrimidinase-like 2)
- Egln1 (egl-9 family hypoxia-inducible factor 1)
- Eif3e (eukaryotic translation initiation factor 3 subunit E)
- Eif4g2 (eukaryotic translation initiation factor 4, gamma 2)
- Kpna1 (karyopherin subunit alpha 1)
- Kpna2 (karyopherin subunit alpha 2)
- Kpna2l1 (karyopherin subunit alpha 2 like 1)
- LOC102555453 (60S ribosomal protein L12-like)
- LOC120095270 (60S ribosomal protein L12-like)
- Myo6 (myosin VI)
- Pak3 (p21 (RAC1) activated kinase 3)
- Pak6 (p21 (RAC1) activated kinase 6)
- Pip5k1c (phosphatidylinositol-4-phosphate 5-kinase type 1 gamma)
- Rheb (Ras homolog, mTORC1 binding)
- Rock2 (Rho-associated coiled-coil containing protein kinase 2)
- Rpl12 (ribosomal protein L12)
- Rpl14 (ribosomal protein L14)
- Rpl38 (ribosomal protein L38)
- Rpl6 (ribosomal protein L6)
- Rpl7 (ribosomal protein L7)
- Rpl8 (ribosomal protein L8)
- Rplp0 (ribosomal protein lateral stalk subunit P0)
- Rps13 (ribosomal protein S13)
- Rps14 (ribosomal protein S14)
- Rps18 (ribosomal protein S18)
- Rps18l1 (ribosomal protein S18-like 1)
- Rps19 (ribosomal protein S19)
- Rps25 (ribosomal protein s25)
- Rps27 (ribosomal protein S27)
- Rps3 (ribosomal protein S3)
- Rps6kc1 (ribosomal protein S6 kinase C1)
- Spock1 (sparc/osteonectin, cwcv and kazal like domains proteoglycan 1)
- Tacc3 (transforming, acidic coiled-coil containing protein 3)
- Tsc1 (TSC complex subunit 1)
- Tsc2 (TSC complex subunit 2)

Genes annotated directly: located in, IEA (11):
AABR07001519.1, Cacng4, Cacng7, Dlgap2, Gopc, Klhl17, Lzts1, Ncs1, Ppp1ca, Slc30a1, Tanc1

Genes annotated directly: is active in, IBA (14):
- Abr (ABR activator of RhoGEF and GTPase)
- Add1 (adducin 1)
- Akap5 (A-kinase anchoring protein 5)
- Camk2d (calcium/calmodulin-dependent protein kinase II delta)
- Erbin (erbb2 interacting protein)
- Lrrc1 (leucine rich repeat containing 1)
- Nos1 (nitric oxide synthase 1)
- Ppp1r9a (protein phosphatase 1, regulatory subunit 9A)
- Rtn1 (reticulon 1)
- Rtn2 (reticulon 2)
- Rtn3 (reticulon 3)
- Samd14 (sterile alpha motif domain containing 14)
- Shisa9 (shisa family member 9)
- Usp50 (ubiquitin specific peptidase 50)

Genes annotated directly: located in, ISO (52):
Adam10, Adcy1, Ank2, Arfgap1, Arhgef2, Atp1a1, Bmpr2, Bsn, Caln1, Cap2, Clstn1, Clstn2, Clstn3, Cpeb3, Cpeb4, Ctnna2, Dclk1, Dnajc6, Dnm1l, Dst, Epb41l1, Epb41l3, Fbxo45, Grik1, Grm1,
Itpr1, Kcnab2, Lrrc15, Macf1, Map2, Map4, Mapk10, Mapt, Mir132, Mir134, Mir99a, Nefh, Nefm, Ngfr, Palm, Pclo, Pde4b, Pdpk1, Prr12, Psd, Rims1, Rusc1, Slc8a1, Slc8a2, Snx1,
Syn2, Syngap1

Genes annotated directly: located in, ISS; IEA; ISO (13):
Syndig1 Gphn Cacng8 Iqsec1 Rnf112 Prkn Gpr50 Iqsec3 Arhgef9 Camk2n1 Adcy8 Cnih2 Fabp5

Genes annotated directly: located in, IEA; ISO (27):
Sema4c, Neto1, Ube3b, Sh2d5, Gng3, Grik2, Dmtn, Grm3, Tmem108, Cnksr2, Bnip3, Slc8a3, Sorcs2, Sptbn1, Syn1, Abhd17b, Dlgap1, Sorcs3, Map1b, Syn3, Vps35, Map3k7, Mapk8ip2, Abhd17c, Pkp4,
Prkcg, Neto2

Genes annotated directly: is active in, IEA; ISO (7):
Pak2, Eif3a, Vhl, Casp3, Plekha5, Mib1, Iqsec2

Genes annotated directly: is active in, ISO | located in, ISO (5):
Pak1, Als2, Gsk3b, Grin1, Ablim1

Genes annotated directly: is active in, IBA | located in, IEA; ISO (6):
Add3, Camk2g, Gap43, Lrrc7, Shisa6, Sigmar1

Genes annotated directly: is active in, IBA | located in, ISO (4):
Add2, Insyn2a, Rtn4, Shisa7

Further genes annotated to more specific terms (128):
Ina Grik5 Lrfn4 Afdn Grin2c Tmem240 Lin7b Nrcam Grik3 Plppr4 Oprd1 Rgs9 Rnf10 Ptprf Hspb1 Ptpro Ctnnb1 Slitrk5 Ctnnd1 Akap9 Itga8 Dagla Chrm1 Mdga2 Lrrtm3
Pde10a Adra2a Neo1 Anp32e Slc16a7 Tiam1 Lrp1 Lrfn1 Nr3c2 Lrfn5 Nectin3 Olfm2 Asic2 Il1rapl1 Ryk Efnb3 Ptprt Mdga1 Grm5 Lrp8 Lrrc4c Grid1 Lrfn3 P2rx4 Chrm4
Wwc1 Cacng2 Pacsin1 Cit Igsf21 Igsf9 Lrfn2 Sema4b Adra2c Cfl1 Adgrb3 Scn8a Tnik Sipa1l2 Notch2 Sh3gl1 Cript Prrt1 Lrrtm2 Epha7 Lin7a Fgf22 Gpr158 Lin7c Atp2b2
Robo2 Cacng3 Dicer1 Lrrc4b Cask Dcc Chrm3 Mmp9 Asic1 Adam22 Olfm1 Trappc4 Crhr1 Kcnh1 Nrg1 Grid2ip Kcnt1 Lingo2 Efnb2 Slitrk1 Elfn1 Lrrc4 Nsg2 Cdkl5 P2rx2
Drd3 Elfn2 Gsg1l Slitrk3 Ntm Grin2d Sorcs1 Gapdh Rgs7bp Actn2 Dgkb Celsr3 Nr3c1 Vdac1 Vangl2 Scrib Stx1a Lrrtm4 Grin3b Sh3gl3 Notch1 Prrt2 Ptprz1 Drd5 Kcnk2
Grik4 Grid2 Csmd2

GO term: postsynaptic density
An electron dense network of proteins within and adjacent to the postsynaptic membrane of an asymmetric, neuron-neuron synapse. Its major components include neurotransmitter receptors and the proteins that spatially and functionally organize them such as anchoring and scaffolding molecules, signaling enzymes and cytoskeletal components.
Identifier: GO:0014069
Synonyms: neuronal postsynaptic density; post synaptic density; post-synaptic density
Parent terms: is a postsynaptic specialization; part of asymmetric synapse
Child terms with annotated genes: postsynaptic density membrane (167); postsynaptic density, intracellular component (54); glutamatergic postsynaptic density (2)
